Organism: Xenopus tropicalis
Source: Xenbase phenotype annotations

Genes whose perturbation gives this phenotype (2):
- kcnh6 (potassium channel, voltage gated eag related subfamily H, member 6): CRISPR PMID:36335122
- fgfr4 (fibroblast growth factor receptor 4): CRISPR PMID:30564136

Phenotype: abnormal gastrocoel roof plate morphology
Any unspecified morphological anomaly of the gastrocoel roof plate, such as, for example, abnormal shape or colour.
Identifier: XPO:0101815
Synonyms: abnormal morphology of gastrocoel roof plate
